microRNA set: Tetrapoda
Species: Rattus norvegicus
Database: miEAA, MirGeneDB node locus precursor

microRNAs (1):
- rno-mir-383
